# fluconazole transport

Organism: Candida albicans SC5314
Source: Gene Ontology annotations
Aspect: biological process
Evidence codes: IDA direct assay; IGI genetic interaction; IMP mutant phenotype

The directed movement of fluconazole into, out of or within a cell, or between cells, by means of some agent such as a transporter or pore. Fluconazole is an antifungal drug used for oral candidiasis and cryptococcal meningitis; it is still under study for treatment of vaginal candidiasis and other fungal infections.

Genes annotated directly (3):
- CDR1 (ATP-binding cassette multidrug transporter): acts upstream of or within, IMP PMID:8891134; IDA PMID:15486081
- FLU1 (Flu1p): acts upstream of or within, IGI with SGD:S000005679 PMID:11065353
- MDR1 (Mdr1p): acts upstream of or within, IDA PMID:11568478

Identifier: GO:0015903
Parent terms: is a organic hydroxy compound transport; is a nitrogen compound transport
